# ddx5

Organism: Homo sapiens
Source: Harmonizome dataset GeneRIF Biological Term Annotations
Set type: biological term
Association: gene-biological term associations from literature-supported statements describing functions of genes
Measurement: association by literature curation

DEAD (Asp-Glu-Ala-Asp) box helicase 5. DEAD box proteins, characterized by the conserved motif Asp-Glu-Ala-Asp (DEAD), are putative RNA helicases. They are implicated in a number of cellular processes involving alteration of RNA secondary structure, such as translation initiation, nuclear and mitochondrial splicing, and ribosome and spliceosome assembly. Based on their distribution patterns, some members of this family are believed to be involved in embryogenesis, spermatogenesis, and cellular growth and division. This gene encodes a DEAD box protein, which is a RNA-dependent ATPase, and also a proliferation-associated nuclear antigen, specifically reacting with the simian virus 40 tumor antigen. This gene consists of 13 exons, and alternatively spliced transcripts containing several intron sequences have been detected, but no isoforms encoded by these transcripts have been identified. [provided by RefSeq, Jul 2008] (NCBI Entrez Gene Database, 1655)

Genes (10):
ARVCF, CTCF, DDX17, DDX3X, DDX5, ETV4, HNRNPH2, NOTCH1, SRA1, SRSF1
